Organism: Mus musculus
Source: Mouse Genome Informatics, Mammalian Phenotype annotations of single-gene genotypes

Genes whose perturbation gives this phenotype (6):
- Lamc1 (laminin, gamma 1): Lamc1<tm1Strl>/Lamc1<tm1.2Strl> PMID:22767514
- Prx (periaxin): Prx<tm2.1Brp>/Prx<tm2.1Brp> PMID:23022068
- Dhtkd1 (dehydrogenase E1 and transketolase domain containing 1): Dhtkd1<tm1Zgwg>/Dhtkd1<tm1Zgwg> PMID:29661920
- Pmp22 (peripheral myelin protein 22): Pmp22<Tr-J>/? PMID:12090404
- Hspg2 (perlecan (heparan sulfate proteoglycan 2)): Hspg2<tm1Soni>/Hspg2<tm1Soni> PMID:22449950
- Mpz (myelin protein zero): Mpz<tm1Msch>/Mpz<+> PMID:10632602

Phenotype: increased Schwann cell number
greater than normal number of cells that sheath the axons of the peripheral nervous system
Identifier: MP:0010742
Parent terms: is a abnormal Schwann cell morphology
